Organism: Homo sapiens
Source: CellMarker 2.0
Tissue: Undefined
Condition: Testicular Germ Cell Tumor

Marker genes (2):
- CyclinA2: experiment (PMID 23343953)
- SLC2A3 (solute carrier family 2 member 3): reported as GLUT3; experiment (PMID 23343953)

Cell type: Primordial germ cell, Undefined, Testicular Germ Cell Tumor
Cell Ontology: CL:0000670
Papers: Identification and characterization of 2 testicular germ cell markers, Glut3 and CyclinA2. Applied immunohistochemistry & molecular morphology : AIMM 2013 (PMID 23343953)
